NHU subnetwork
Homo sapiens, Enrichr library Enrichr Users Contributed Lists 2020

Set type: gene lists contributed by users
Resource: https://maayanlab.cloud/Enrichr

Genes (36):
- CITED2 (Cbp/p300 interacting transactivator with ED-rich tail 2)
- SATB2 (SATB homeobox 2)
- IRF1 (interferon regulatory factor 1)
- ANKRD22 (ankyrin repeat domain 22)
- VGLL1 (vestigial like family member 1)
- ASCC2 (activating signal cointegrator 1 complex subunit 2)
- MSX2 (msh homeobox 2)
- ELF3 (E74 like ETS transcription factor 3)
- FOXC1 (forkhead box C1)
- FOXA1 (forkhead box A1)
- TRIM31 (tripartite motif containing 31)
- ID3 (inhibitor of DNA binding 3)
- NFKBIZ (NFKB inhibitor zeta)
- MAFF (MAF bZIP transcription factor F)
- BCL6 (BCL6 transcription repressor)
- NFE2L3 (NFE2 like bZIP transcription factor 3)
- CREG1 (cellular repressor of E1A stimulated genes 1)
- IRX3 (iroquois homeobox 3)
- SMAD3 (SMAD family member 3)
- PPARG (peroxisome proliferator activated receptor gamma)
- GRHL3 (grainyhead like transcription factor 3)
- HOXA5 (homeobox A5)
- PBX1 (PBX homeobox 1)
- AHR (aryl hydrocarbon receptor)
- XBP1 (X-box binding protein 1)
- EYA2 (EYA transcriptional coactivator and phosphatase 2)
- BATF (basic leucine zipper ATF-like transcription factor)
- TCEAL1 (transcription elongation factor A like 1)
- THRB (thyroid hormone receptor beta)
- MEIS2 (Meis homeobox 2)
- PIR (pirin)
- JMY (junction mediating and regulatory protein, p53 cofactor)
- FOXQ1 (forkhead box Q1)
- LMO2 (LIM domain only 2)
- GRHL1 (grainyhead like transcription factor 1)
- HOXA13 (homeobox A13)
